Organism: Homo sapiens
Source: MSigDB 2026.2.Hs, GO biological process

Members (8):
SAMD7 RORB BBS4 SAMD11 NRL RP1 SOX9 SOX8

Set: GOBP_RETINAL_ROD_CELL_DIFFERENTIATION
retinal rod cell differentiation
Exact source: GO:0060221
